positive regulation of ERK5 cascade
Danio rerio, Gene Ontology annotations

Any process that activates or increases the frequency, rate or extent of signal transduction mediated by the ERK5 cascade.

Identifier: GO:0070378
Synonyms: positive regulation of BMK cascade; positive regulation of BMK signaling pathway; positive regulation of BMK signalling pathway; positive regulation of BMK1 cascade; positive regulation of ERK5 signaling pathway; positive regulation of MAPK7 cascade
Parent terms: is a positive regulation of MAPK cascade; is a regulation of ERK5 cascade
Regulates: positively regulates ERK5 cascade
Aspect: biological process
Evidence codes: IBA biological aspect of ancestor

Genes annotated directly (2):
- alkal1 (ALK and LTK ligand 1): involved in, IBA
- alkal2b (ALK and LTK ligand 2b): involved in, IBA
